Organism: Homo sapiens
Source: Gene Ontology annotations
Aspect: biological process
Evidence codes: IEA electronic annotation; IGI genetic interaction

Genes annotated directly (2):
- TAC1 (tachykinin precursor 1): involved in, IEA
- ECRG4 (ECRG4 augurin precursor): involved in, IGI with UniProtKB:D4A540-PRO_0000415564 (occurs in blood plasma) PMID:20233222

GO term: positive regulation of corticosterone secretion
Any process that activates or increases the frequency, rate or extent of corticosterone secretion.
Identifier: GO:2000854
Parent terms: is a positive regulation of glucocorticoid secretion; is a regulation of corticosterone secretion
Regulates: positively regulates corticosterone secretion
